Anemia
Homo sapiens, Harmonizome dataset ClinVar Gene-Phenotype Associations 2025

A reduction in the number of circulating erythrocytes or in the quantity of hemoglobin. (Experimental Factor Ontology, EFO_0004272)

Link: https://www.ncbi.nlm.nih.gov/medgen/1526
Set type: phenotype
Association: gene-phenotype associations by crowd-sourced curation
Measurement: genetic association by literature curation

Genes (8):
UBL4A, HBB, CASK, KDM6A, HSCB, CDAN1, GATA2, SPTA1
